BAY 11-7082
Homo sapiens, DGIdb

Targets (10):
- RGS4 (regulator of G protein signaling 4): DTC
- ATAD5 (ATPase family AAA domain containing 5): DTC
- KAT2A (lysine acetyltransferase 2A): DTC
- ATXN2 (ataxin 2): DTC
- CBX1 (chromobox 1): DTC
- CDK1 (cyclin dependent kinase 1): DTC
- DRD1 (dopamine receptor D1): DTC
- VDR (vitamin D receptor): DTC
- EHMT2 (euchromatic histone lysine methyltransferase 2): DTC
- ALDH1A1 (aldehyde dehydrogenase 1 family member A1): DTC
